Organism: Mus musculus
Source: Mouse Genome Informatics, Mammalian Phenotype annotations of single-gene genotypes

Genes whose perturbation gives this phenotype (6):
- b2b508.2Clo: b2b508.2Clo/b2b508.2Clo
- b2b508Clo: b2b508Clo/b2b508Clo
- Dctn5 (dynactin 5): Dctn5<b2b315Clo>/Dctn5<b2b315Clo>
- Lhx1 (LIM homeobox protein 1): Lhx1<tm1Bhr>/Lhx1<tm1Bhr> PMID:7700351
- Otx2 (orthodenticle homeobox 2): Otx2<tm1Sia>/Otx2<+> PMID:7590242; Otx2<tm2.1Imat>/Otx2<tm2.1Imat> PMID:10985852; Otx2<tm3(otd)Asim>/Otx2<tm3(otd)Asim> PMID:11731460; 6 more
- Shh (sonic hedgehog signaling molecule): Shh<tm1(EGFP/cre)Cjt>/Shh<tm1(EGFP/cre)Cjt> PMID:28432216

Phenotype: acephaly
congenital absence of the head
Identifier: MP:0009579
Synonyms: absence of the head; absent head; acephalia; acephalism
Parent terms: is a abnormal head morphology
